FOXR1 (forkhead box R1)
Homo sapiens, ChEA3 tissue library, ovary

Content: genes co-expressed with the factor in samples of this tissue

Co-expressed genes (300):
IGKV1D-13, LYZL1, SERPINB3, IGLV3-10, CTD-2287O16.1, IGKV3-15, SERPINB4, RP11-303G3.9, RP11-397A15.4, IGKJ5, IGHV6-1, PLEKHS1, OR52J1P, ARL2BPP8, TMEM97P2, TRBV7-6, MTND5P9, RP11-507K13.4, MTND5P13, ACTR3BP3, MAGEA7P, RPL12P3, RP11-459D20.1, RP11-505K9.3, DEFA5,
VN1R38P, MRPL50P1, TBC1D3P4, RP11-228G3.1, RBPJP6, ATP5F1AP8, RNF2P1, KLHDC7B, CYP2A7P1, RP11-701I24.1, ASCL4, HNRNPA1P45, RP11-313H3.1, AHSP, OR56B3P, OR2G2, NAT16, FAM231A, AC074367.1, MTCO3P43, LOC102723475, RP11-274B18.3, RPL32P33, POLR3DP1, SLC25A18P1,
FAM231C, RP11-25H11.1, OR6U2P, RP11-344E13.1, HMGN2P17, RP11-81A1.8, AC073869.2, IGLJ7, KRTAP9-10P, LAIR2, LMO7DN, PDCD5P1, NDUFA5P12, RP11-289A15.1, GAPDHP34, FOXE3, LINC02210, RAP1GAP, CAPN13, P2RY4, RPL7P39, RP11-180P8.4, FBXO39, RP11-157L3.6, TRAPPC2P2,
PCDHGB7, GNG5B, GAS2L2, HMGB1P37, AF238378.7, ATE1, GRB7, STRIP1, CCDC169-SOHLH2, OR4A18P, IGHJ2, SNX18P10, RP11-191A15.1, DTHD1, MED15, ACTR1A, RP11-533K11.1, RP11-123C21.1, RP11-368N21.1, THA1P, PLEKHH2, CTD-2649C14.1, RP11-438E8.2, MTATP6P26, SLC6A17,
UPF3AP1, XPO7, IGKV2-14, RP11-355K23B.1, RNF113A, CTSLP2, TEX35, IGHV1OR16-4, PTGER3, RP1-319M7.2, ZNF345, STK25P1, RP11-632C17__A.1, RP11-345F18.1, RP11-126O22.10, RP11-75A9.3, BOD1P1, CEACAM7, GIPC3, ZFPM2, AC007238.1, JADE3, EGFL8, AC013429.4, KRTAP13-2,
WFDC2, NRN1L, AC006987.4, SLC25A38P1, MTND3P1, RP11-811J10.1, TPT1, MTCYBP29, RP11-429O2.1, RP11-529J17.3, OR5AP1P, RP11-60C6.5, RP1-90J4.3, RP3-453I5.2, ALAS2, MARK2P15, OR9G1, LINC02881, ALPK3, LIPT2, AC090954.5, TATDN3, MUC4, ABCG4, RP11-351I24.3,
RP11-126O22.3, RP11-231N9.1, HCN4, OR5BK1P, IGLV3-1, RP11-181C21.4, HSPE1P20, RP11-421H10.2, MTND4P5, PITPNM3, RP11-44N17.2, AC006116.20, TBC1D29P, RPL35AP22, IGLV3-9, BHLHE40, PTH, SMCR8, XAGE3, APOD, IGKJ2, LYPD4, RNF186, OR52S1P, MCF2L2,
SUPT16HP1, CCL18, OR2A2, BCAS3, PRKAR1AP1, RP11-1137G4.4, RP11-307L3.2, USP29, RP11-89A16.1, TEX44, RBM11P1, RP11-108M11.3, RP11-144L1.8, RAB28P1, RP11-259G18.3, KRT125P, RP11-281O15.5, BRD9, IGKJ4, TRAJ43, ANTXRLP1, DENND10P1, ZFAND2B, CMAHP, AC073264.10,
TRAJ18, PLGRKT, IGLV9-49, PIGBOS1, JTBP1, ZNF79, CYP4A26P, RP11-436P7.1, CDC42SE1, IGKV1-13, ATP6V0CP1, DNAAF11P1, RP11-16E18.1, ADIG, OR2B2, MTCO3P12, OR8G1, SIDT2, SLC35G3, TXNRD2, AC023449.2, BANF2, CHRNA2, TRGV5P, LRRN1,
SPRYD7, RBMX2P3, TENT4B, CTD-2518G19.1, MIDEAS, VN1R92P, ACOT11, CTD-2110K23.1, RP11-345J4.6, ADIPOQ, RP11-188P8.3, RPL9P28, PGAP3, GAPDHP69, TMEM132D, DNAJC15, AGAP14P, DDX23, RP11-191A15.4, CNN2P7, RNF112, DYDC1, RP11-193E15.4, CNN2P8, OR4S1,
CTD-2339M3.1, GS1-124K5.9, RTN3P1, HPS6, TEX55, KRTAP13-3, MTCO1P12, IGLC3, SLIT3, MAP3K2, PHB1P12, PIGX, APOL1, STX18, IGLJ3, RP11-12N13.1, XXBAC-BPG111L9.8, IMP3P1, BRD10, AC233755.2, FAXC, HIVEP2, HMGB1P13, IGKJ1, P2RY10BP,
IGLVI-70, SLC13A3, RP11-632K20.8, RP11-384B12.2, RP11-300D11.3, AC008280.1, SLC25A6P6, GZMK, RGS18, RP13-150K15.1, EIF4EBP2P3, PTGES3P5, VN1R66P, UBE2FP2, MACO1, ZFP36L1, IGKV1D-12, SPICE1, IGHV3-79, AFDN, CIDEC, IGLC1, HEATR9, FIP1L1, CTD-2613O8.1
